Organism: Homo sapiens
Source: miEAA, GO Annotations indirect mature

microRNAs (80):
- hsa-miR-363-5p
- hsa-miR-4745-5p
- hsa-miR-6779-5p
- hsa-miR-5193
- hsa-miR-149-3p
- hsa-miR-4284
- hsa-miR-449b-5p
- hsa-miR-3161
- hsa-miR-3163
- hsa-miR-6838-5p
- hsa-miR-125b-2-3p
- hsa-miR-485-5p
- hsa-miR-4483
- hsa-miR-377-5p
- hsa-miR-6890-3p
- hsa-miR-497-5p
- hsa-miR-1976
- hsa-miR-877-3p
- hsa-miR-424-5p
- hsa-miR-7106-5p
- hsa-miR-6871-5p
- hsa-miR-3689a-5p
- hsa-miR-4279
- hsa-miR-9-5p
- hsa-miR-122-3p
- hsa-miR-3138
- hsa-miR-1293
- hsa-miR-6829-3p
- hsa-miR-16-5p
- hsa-miR-124-3p
- hsa-miR-6741-3p
- hsa-miR-4504
- hsa-miR-195-5p
- hsa-miR-6127
- hsa-miR-3689b-5p
- hsa-miR-1247-3p
- hsa-miR-23b-3p
- hsa-miR-549a-3p
- hsa-miR-4638-5p
- hsa-miR-8070
- hsa-miR-6791-3p
- hsa-miR-3692-3p
- hsa-miR-1304-3p
- hsa-miR-6883-5p
- hsa-miR-6086
- hsa-miR-6792-3p
- hsa-miR-3689e
- hsa-miR-188-3p
- hsa-miR-186-5p
- hsa-miR-6799-5p
- hsa-miR-3689b-3p
- hsa-miR-4481
- hsa-miR-3689f
- hsa-miR-603
- hsa-miR-4691-5p
- hsa-miR-4519
- hsa-miR-6785-5p
- hsa-miR-6780a-5p
- hsa-miR-6756-5p
- hsa-miR-548au-3p
- hsa-miR-3689c
- hsa-miR-335-5p
- hsa-miR-6748-5p
- hsa-miR-193b-3p
- hsa-miR-4728-5p
- hsa-miR-2276-3p
- hsa-miR-34a-5p
- hsa-miR-15b-5p
- hsa-miR-6766-5p
- hsa-miR-30b-3p
- hsa-miR-6884-5p
- hsa-miR-15a-5p
- hsa-miR-449a
- hsa-miR-3529-3p
- hsa-miR-34c-5p
- hsa-miR-4520-3p
- hsa-miR-6745
- hsa-miR-1273h-5p
- hsa-miR-3689a-3p
- hsa-miR-1307-3p

microRNA set: endocytosis involved in viral entry into host cell (GO:0075509)
